Organism: Mus musculus
Source: miEAA, miRTarBase mature

microRNAs (1):
mmu-miR-541-5p

microRNA set: Atl3
